# xanthomatosis

Organism: Rattus norvegicus
Source: Rat Genome Database disease ontology annotations
Evidence codes: IMP mutant phenotype; ISO sequence orthology

A lipid storage disease that is characterized by the desposition of yellowish cholesterol-rich material in tendons or other body parts.

Genes annotated directly (6):
- Cyp27a1 (cytochrome P450, family 27, subfamily a, polypeptide 1): ISO from ClinVar PMID:17697869
- Ldlr (low density lipoprotein receptor): IMP PMID:22293196; ISO from ClinVar PMID:11668627
- Nlrp3 (NLR family, pyrin domain containing 3): exacerbates, ISO PMID:30354239
- Abcg5 (ATP binding cassette subfamily G member 5): ISO from CTD PMID:11138003; ISO from ClinVar PMID:25741868
- Soat1 (sterol O-acyltransferase 1): ISO PMID:30354239
- Abcc6 (ATP binding cassette subfamily C member 6): ISO from ClinVar PMID:16086317

Further genes annotated to more specific terms (50):
Cfap65 Cnppd1 Arpc2 Cxcr1 Asic4 Ttll4 Speg Pnkd Cxcr2 Cnot9 Fev Gpbar1 Mir26b Chpf Dnajb2 Dnpep Stk16 Zfp142 Gmppa Catip Atg9a Tmem198 Cryba2 Resp18 Stk36
Ptprn Abcb6 Tuba4a Aamp Ihh Des Plcd4 Zfand2b Ankzf1 Glb1l Tmbim1 Vil1 Usp37 Mir375 Apoe Nhej1 Wnt10a Slc11a1 Obsl1 Ctdsp1 Cdk5r2 Rnf25 Prrt2 Retreg2 Slc23a3

Identifier: DOID:3345
Synonyms: xanthelasmatosis; Xanthoma; xanthomas; xanthomatoses
Parent terms: is a lipid metabolism disorder; is a lipid storage disease
Child terms with annotated genes: cerebrotendinous xanthomatosis (50); Hyperlipemia with Familial Hypercholesterolemic Xanthomatosis (1)
